# sulfite reductase (NADPH) activity

Organism: Aspergillus nidulans FGSC A4
Source: Gene Ontology annotations
Aspect: molecular function
Evidence codes: IBA biological aspect of ancestor; IEA electronic annotation

Catalysis of the reaction: hydrogen sulfide + 3 NADP+ + 3 H2O = sulfite + 3 NADPH + 3 H+.

Genes annotated directly (2):
- ANIA_01752 (sulfite reductase subunit alpha): contributes to, IBA; IEA | enables, IEA
- ANIA_07600 (sulfite reductase (NADPH) subunit beta): contributes to, IBA; IEA | enables, IEA

Identifier: GO:0004783
Synonyms: sulphite reductase (NADPH) activity
Parent terms: is a oxidoreductase activity, acting on a sulfur group of donors, NAD(P) as acceptor
